# Osteopetrosis

Organism: Homo sapiens
Source: Harmonizome dataset DISEASES Text-mining Gene-Disease Association Evidence Scores 2025
Set type: disease
Association: gene-disease associations from automated text-mining of biomedical literature
Measurement: association by text-mining

An osteosclerosis that has_material_basis_in lack of bone resorption which results_in abnormally hard and brittle bones. (Human Disease Ontology, DOID_13533)

Genes (544):
CLCN7, TCIRG1, TNFSF11, OSTM1, CTSK, ACP5, NFATC1, SNX10, PLEKHM1, DCSTAMP, TNFRSF11B, CA2, CSF1, TNFRSF11A, OSCAR, TRAF6, FOS, BGLAP, CSF1R, FERMT3, SOST, TYROBP, SP7, LRP5, RUNX2,
ATP6V0D2, SRC, OCSTAMP, CALCR, FCER1G, PTH, DNAH8, LRRK1, CLCN5, SLC4A2, SPI1, IBSP, CLCN4, MITF, ATP4A, ATP12A, CLCN3, CLCN6, IKBKG, SPP1, ATP6V0A4, ATP6V1B1, TNF, SLC29A3, IL34,
DKK1, COL1A1, BMP2, TREM2, CLCN1, TGFB1, NFKBIA, MMP9, PTK2B, IL1B, JUN, SIRPB1, NFKB2, IL1A, AKT1, CTNNB1, RELB, ITGAM, ALPL, ATP6V0A2, IFNG, PTHLH, IL6, VAV3, PTH1R,
GAPDH, NFKB1, PLCG2, SYK, ITGB3, TLN1, CHUK, ATP6AP1, ATP6V0A1, CSK, ACTB, SIGLEC15, ITGAV, MEPE, TLN2, PHEX, ATP6V1H, RELA, COL1A2, CBL, FERMT1, DMP1, SPARC, CSF2, IRF8,
IL11, CA3, IKBKB, MSX2, PTPRC, TFEC, TNFRSF1A, IGF1, LRP6, SLC4A4, TRAF5, HCK, CA14, CTSS, TAB2, FOSL1, SEMA4D, RGS10, SH3BP2, REL, FERMT2, PLEK2, ATP6V1C1, IL3, WNT10B,
CLEC5A, PPARG, PLEK, IL17A, CA1, FOSL2, ANKH, ATP6V1E1, CCDC154, CD34, MAFB, PXDNL, PXDN, FGF23, CA5B, FDPS, LCP2, BCAR1, LCK, SLC4A1, CA5A, NFATC2, LYN, WNT16, CA8,
MAPK3, ATP6V1B2, PIK3CB, PIK3CD, CRTAP, PIK3CG, MAP3K7, KIT, CA13, TFE3, CSF3, VTN, WNT3A, IL4, PSMA7, RAC2, MATK, PLS3, SOX9, ATP6V1A, FYN, MMP13, CXCL12, CDC42, CD40,
VCL, BMP7, CA7, PIK3CA, PXN, DLX5, MAPK8, IHH, CALM3, ATP6V0C, LGR4, HCLS1, IL10, CA12, TRAF3, BMP4, CD4, COL10A1, MCOLN1, CA6, CALML5, CALML3, CALML4, CALML6, ESR1,
BMP6, CTTN, ACAN, FN1, GRB2, CD40LG, IL7, DEF8, BSND, PLXNA1, IGSF23, BLNK, ALB, STAT1, RHOA, WNT5A, MTOR, COL2A1, KITLG, IFNB1, LTBP3, VAV1, TFEB, EFNB2, RAB3D,
NDUFS4, WNT1, SEMA6D, FGF18, TRAPPC10, SEMA3A, ATP6AP2, LEMD3, RBPJ, FGR, IFNGR2, WAS, SFRP4, CASR, EPHB4, IFITM5, MANEAL, LEP, CD8A, TAB1, PPARGC1B, GPNMB, GGPS1, BTK, FAM20C,
TMEM64, CREB1, GSK3B, MMP14, FGF2, FGF3, FGF10, SQSTM1, ATP6V0D1, CKB, EMCN, EDAR, FGF8, CKMT1B, CKMT2, CKM, FGF4, CD44, FCGR3B, USB1, FCGR3A, MX1, CA4, PTPN11, CX3CR1,
SH3PXD2A, FGF9, ENAM, LAMP1, EGF, CXCR4, TRPV5, HIVEP3, TLR4, FGF7, DKK2, FGF22, ASXL2, HPRT1, JUND, AMER1, FGF20, OSM, PIK3C3, CLCNKB, SCIN, FGF17, FGF6, FGF16, FGF5,
RGS12, VMA12, ALPG, DLX3, INS, JAG1, NOG, BMP1, HCST, AMBN, STAT3, MAP2K6, CCL2, SMAD2, LAMP2, PTPN12, CD68, SYT7, ITGAX, SMAD5, ALPI, IFNGR1, LTBP2, CEBPA, FGF13,
S1PR2, CBS, TNFSF10, ALPP, ALYREF, SMAD9, CCL3, NTRK1, TBC1D25, MYC, CLCNKA, CAMK4, FOSB, SGPL1, TEK, SLC9B2, FGFR3, KREMEN2, WNT7B, PTK2, RDX, SLAMF1, CXCL8, TSLIG3A, TRAF1,
KL, FAM47B, CD47, CYP27A1, CD19, GSN, CFTR, EZR, IFNA1, NFKBIB, AXIN1, GC, RASGRP2, EDARADD, PRKACB, DKK4, MSX1, THNSL2, ATF4, SLC4A8, SIRPA, RAG1, IL2, MAPK14, HNF4A,
ERVW-1, SMAD4, PRKACG, EIF2AK3, IL1R1, SERPINF1, CTSD, CEP57L1, PRKACA, ENTPD2, ATP6V1F, SIGLEC1, FASLG, SMAD3, TRPV4, IL18, IFNAR1, IL13, CCR2, SLC4A5, SLC9A3, MSRB2, CLCN2, SERPINE2, MAF,
BGN, FLT3, SLC35C1, LIF, BMP3, MGP, ITGB2, P3H1, SLC4A3, TP53, LAMTOR2, THY1, TBC1D2, INPP5D, TPCN2, BCL2, GJA1, ITGB1, TGFB3, LOX, DSPP, RABIF, ZAP70, MESD, LEF1,
CASP3, DICER1, MSN, SLC4A10, POSTN, VCAM1, BMPR1A, PECAM1, LTB, CYLD, VMA22, LDLR, ICAM1, SEMA6C, SPHK1, SLC4A7, GNPTG, SMURF1, ESRRA, HIF1A, SPATA32, GAB2, NDEL1, CTSB, HEY1,
MMP3, TIFA, DIAPH3, BCL6, CSF3R, NFIA, CD86, ATP6V1E2, IL15, CA9, RUNX1, PTDSS1, SFRP1, CPED1, ADIPOQ, ARF6, GLB1, PRRX1, CAMK2G, STIM1, LRRC8A, ATG5, PTPRZ1, NOTCH1, HDAC4,
ROR2, PLXNB1, CXCL10, JDP2, SLC9A8, GNAS, CD80, LEPR, WLS, RUBCN, FRZB, JAK1, SPIC, SEC24D, RIN3, ABL1, MFHAS1, GPRC6A, FCRLB, ADAM8, EEA1, ITPR2, LTBP1, TLR2, MYD88,
TGFBR2, RAB38, ACP4, GDF2, GATA2, CCN3, TSPEAR, TGFB2, SRPRB, CYBB, WNT10A, JAK2, SLC12A4, FOXO1, SPNS2, SLCO6A1, SCARB2, CCN2, RAG2, TAF8, CLIP1, TANK, IFNAR2, FOXP3, CYP24A1,
FCGR2B, HEYL, GPR4, PLOD2, ATRAID, GPR68, SLIT1, MAP2K3, ODAM, NT5E, RAB33B, EPO, LRRC8C, ARL8B, ATP6V1G1, CD200, LCP1, TMEM175, ANXA5
